Relations of Homo sapiens GALM in curated interaction databases, through Pathway Commons

GALM interacts with AKAP13 (BioGRID) [PMID 33961781]; ATOX1 (BioGRID) [PMID 26344197]; BCAR1 (BioGRID) [PMID 33001583]; C12orf75 (BioGRID) [PMID 33961781]; CFAP263 (BioGRID) [PMID 33961781]; COG8 (BioGRID) [PMID 33961781]; DBI (BioGRID) [PMID 35831314]; DNAI3 (BioGRID) [PMID 33961781]; DTWD1 (BioGRID) [PMID 33961781]; DVL2 (BioGRID) [PMID 33961781]; FABP5 (BioGRID) [PMID 35831314]; GALK1 (BioGRID) [PMID 26344197]; GALK2 (BioGRID) [PMID 26344197]; IL33 (BioGRID) [PMID 33961781]; OR5F1 (IntAct/BioGRID) [PMID 26186194, 28514442]; RIGI (BioGRID) [PMID 32513696]; TRIM67 (BioGRID) [PMID 36215168]; UEVLD (IntAct) [PMID 19549727]; VAMP4 (IntAct/BioGRID) [PMID 28514442].